# p22

Organism: Homo sapiens
Source: Harmonizome dataset GeneRIF Biological Term Annotations
Set type: biological term
Association: gene-biological term associations from literature-supported statements describing functions of genes
Measurement: association by literature curation

Genes (7):
- CYBA (cytochrome b-245 alpha chain)
- HBB (hemoglobin subunit beta)
- IL1B (interleukin 1 beta)
- KCNK3 (potassium two pore domain channel subfamily K member 3)
- NFE4 (nuclear factor, erythroid 4)
- NFKB1 (nuclear factor kappa B subunit 1)
- NOX4 (NADPH oxidase 4)
